# positive regulation of apoptotic DNA fragmentation

Organism: Canis lupus familiaris
Source: Gene Ontology annotations
Aspect: biological process
Evidence codes: IEA electronic annotation

Any process that activates or increases the frequency, rate or extent of apoptotic DNA fragmentation.

Genes annotated directly (1):
- IL6 (interleukin 6): involved in, IEA

Identifier: GO:1902512
Synonyms: positive regulation of DNA catabolic process during apoptosis; positive regulation of DNA catabolism during apoptosis; positive regulation of DNA fragmentation involved in apoptotic nuclear change; positive regulation of endonucleolytic DNA catabolic process involved in apoptosis; up regulation of apoptotic DNA fragmentation; up regulation of DNA catabolic process during apoptosis
Parent terms: is a regulation of apoptotic DNA fragmentation; is a positive regulation of DNA catabolic process
Regulates: positively regulates apoptotic DNA fragmentation
